ropinirole
Homo sapiens, DSigDB

Evidence: ChEMBL activity

Targets (1):
- CYP2D6 (cytochrome P450 family 2 subfamily D member 6 (gene/pseudogene)): Potency 3162.3 nM; AC50 3162.28 nM
